Gene list: TCR signaling in naïve CD4+ T cells
Species: Homo sapiens
Database: Harmonizome dataset PID Pathways
Set type: pathway
Association: protein-pathway associations from curated pathways
Measurement: association by literature curation

Genes (62):
- AKT1 (AKT serine/threonine kinase 1)
- BCL10 (BCL10 immune signaling adaptor)
- CARD11 (caspase recruitment domain family member 11)
- CBL (Cbl proto-oncogene)
- CD247 (CD247 molecule)
- CD28 (CD28 molecule)
- CD3D (CD3 delta subunit of T-cell receptor complex)
- CD3E (CD3 epsilon subunit of T-cell receptor complex)
- CD3G (CD3 gamma subunit of T-cell receptor complex)
- CD4 (CD4 molecule)
- CD80 (CD80 molecule)
- CD86 (CD86 molecule)
- CDC42 (cell division cycle 42)
- CHUK (component of inhibitor of nuclear factor kappa B kinase complex)
- CSK (C-terminal Src kinase)
- DBNL (drebrin like)
- FLNA (filamin A)
- FYB1 (FYN binding protein 1)
- FYN (FYN proto-oncogene, Src family tyrosine kinase)
- GAB2 (GRB2 associated binding protein 2)
- GRAP2 (GRB2 related adaptor protein 2)
- GRB2 (growth factor receptor bound protein 2)
- HLA-DRA (major histocompatibility complex, class II, DR alpha)
- HRAS (HRas proto-oncogene, GTPase)
- IKBKB (inhibitor of nuclear factor kappa B kinase subunit beta)
- IKBKG (inhibitor of nuclear factor kappa B kinase regulatory subunit gamma)
- ITK (IL2 inducible T cell kinase)
- LCK (LCK proto-oncogene, Src family tyrosine kinase)
- LCP2 (lymphocyte cytosolic protein 2)
- MALT1 (MALT1 paracaspase)
- MAP3K14 (mitogen-activated protein kinase kinase kinase 14)
- MAP3K8 (mitogen-activated protein kinase kinase kinase 8)
- MAP4K1 (mitogen-activated protein kinase kinase kinase kinase 1)
- NCK1 (NCK adaptor protein 1)
- NRAS (NRAS proto-oncogene, GTPase)
- ORAI1 (ORAI calcium release-activated calcium modulator 1)
- PAG1 (phosphoprotein membrane anchor with glycosphingolipid microdomains 1)
- PDPK1 (3-phosphoinositide dependent protein kinase 1)
- PLCG1 (phospholipase C gamma 1)
- PRKCA (protein kinase C alpha)
- PRKCB (protein kinase C beta)
- PRKCE (protein kinase C epsilon)
- PRKCQ (protein kinase C theta)
- PTEN (phosphatase and tensin homolog)
- PTPN11 (protein tyrosine phosphatase non-receptor type 11)
- PTPN6 (protein tyrosine phosphatase non-receptor type 6)
- PTPRC (protein tyrosine phosphatase receptor type C)
- RAP1A (RAP1A, member of RAS oncogene family)
- RASGRP1 (RAS guanyl releasing protein 1)
- RASGRP2 (RAS guanyl releasing protein 2)
- RASSF5 (Ras association domain family member 5)
- SH3BP2 (SH3 domain binding protein 2)
- SHC1 (SHC adaptor protein 1)
- SLA2 (Src like adaptor 2)
- SOS1 (SOS Ras/Rac guanine nucleotide exchange factor 1)
- STIM1 (stromal interaction molecule 1)
- STK39 (serine/threonine kinase 39)
- TRAF6 (TNF receptor associated factor 6)
- TRPV6 (transient receptor potential cation channel subfamily V member 6)
- VAV1 (vav guanine nucleotide exchange factor 1)
- WAS (WASP actin nucleation promoting factor)
- ZAP70 (zeta chain of T cell receptor associated protein kinase 70)
